Kinase: JAK2 (Janus kinase 2)
Species: Homo sapiens
Database: KEA3, PTMsigDB library
Content: substrates from PTMsigDB

Substrates (19):
- ARHGEF1 (Rho guanine nucleotide exchange factor 1)
- CCR2 (C-C motif chemokine receptor 2)
- EZH2 (enhancer of zeste 2 polycomb repressive complex 2 subunit)
- GAB2 (GRB2 associated binding protein 2)
- GRB2 (growth factor receptor bound protein 2)
- GTF2I (general transcription factor IIi)
- H3C1 (H3 clustered histone 1)
- JAK2 (Janus kinase 2)
- MAP3K5 (mitogen-activated protein kinase kinase kinase 5)
- MAPK1 (mitogen-activated protein kinase 1)
- MAPK3 (mitogen-activated protein kinase 3)
- PAK1 (p21 (RAC1) activated kinase 1)
- PDK1 (pyruvate dehydrogenase kinase 1)
- PRMT5 (protein arginine methyltransferase 5)
- SOCS3 (suppressor of cytokine signaling 3)
- STAP2 (signal transducing adaptor family member 2)
- STAT1 (signal transducer and activator of transcription 1)
- STAT3 (signal transducer and activator of transcription 3)
- STAT5A (signal transducer and activator of transcription 5A)
